phagocytic vesicle (GO:0045335)
Mus musculus, miEAA, GO Annotations indirect mature

microRNAs (150):
- mmu-miR-665-3p
- mmu-miR-449a-5p
- mmu-miR-3473c
- mmu-miR-223-3p
- mmu-miR-181a-5p
- mmu-miR-1a-3p
- mmu-miR-298-5p
- mmu-miR-34a-5p
- mmu-miR-488-3p
- mmu-miR-384-3p
- mmu-miR-295-3p
- mmu-miR-758-3p
- mmu-miR-466i-5p
- mmu-miR-324-3p
- mmu-miR-692
- mmu-miR-466k
- mmu-miR-1199-5p
- mmu-miR-1195
- mmu-miR-546
- mmu-miR-34c-5p
- mmu-miR-297a-5p
- mmu-miR-1187
- mmu-miR-574-5p
- mmu-miR-370-3p
- mmu-miR-344f-3p
- mmu-miR-804
- mmu-miR-33-3p
- mmu-miR-1198-5p
- mmu-miR-186-5p
- mmu-miR-129-1-3p
- mmu-miR-3085-3p
- mmu-miR-320-3p
- mmu-miR-30e-5p
- mmu-miR-709
- mmu-miR-149-5p
- mmu-miR-9-5p
- mmu-miR-466d-5p
- mmu-miR-148b-3p
- mmu-miR-3470b
- mmu-miR-3089-5p
- mmu-miR-495-3p
- mmu-miR-362-3p
- mmu-miR-34b-5p
- mmu-miR-1251-5p
- mmu-miR-5135
- mmu-miR-466i-3p
- mmu-miR-144-3p
- mmu-miR-152-3p
- mmu-miR-1941-5p
- mmu-miR-1306-5p
- mmu-let-7b-5p
- mmu-miR-327
- mmu-miR-742-3p
- mmu-miR-1971
- mmu-miR-883a-3p
- mmu-miR-1960
- mmu-miR-290a-5p
- mmu-miR-511-3p
- mmu-miR-1192
- mmu-miR-300-3p
- mmu-miR-669b-5p
- mmu-miR-3092-3p
- mmu-miR-1912-3p
- mmu-miR-203-3p
- mmu-miR-24-3p
- mmu-miR-129-2-3p
- mmu-miR-150-5p
- mmu-miR-455-5p
- mmu-miR-340-5p
- mmu-miR-5101
- mmu-miR-26a-5p
- mmu-miR-380-5p
- mmu-miR-449c-5p
- mmu-miR-302a-3p
- mmu-miR-717
- mmu-miR-1954
- mmu-miR-3087-3p
- mmu-miR-206-3p
- mmu-miR-294-3p
- mmu-miR-329-3p
- mmu-miR-7a-5p
- mmu-miR-7b-5p
- mmu-miR-1933-3p
- mmu-miR-1981-5p
- mmu-miR-876-5p
- mmu-miR-339-5p
- mmu-miR-669k-3p
- mmu-miR-5127
- mmu-miR-3473d
- mmu-miR-675-3p
- mmu-miR-129-5p
- mmu-miR-669h-3p
- mmu-miR-27a-3p
- mmu-miR-3082-3p
- mmu-miR-1946b
- mmu-miR-136-5p
- mmu-miR-33-5p
- mmu-miR-133a-3p
- mmu-miR-3097-3p
- mmu-miR-1958
- mmu-miR-3069-5p
- mmu-miR-330-5p
- mmu-miR-297c-5p
- mmu-miR-362-5p
- mmu-miR-200a-3p
- mmu-miR-434-3p
- mmu-miR-3078-5p
- mmu-miR-188-5p
- mmu-miR-346-5p
- mmu-miR-466l-5p
- mmu-miR-453
- mmu-miR-148a-3p
- mmu-miR-125a-5p
- mmu-miR-302b-3p
- mmu-miR-99b-5p
- mmu-miR-802-5p
- mmu-miR-466e-5p
- mmu-miR-3066-5p
- mmu-miR-1946a
- mmu-miR-301b-3p
- mmu-miR-5125
- mmu-miR-674-5p
- mmu-miR-292a-5p
- mmu-miR-425-5p
- mmu-miR-696
- mmu-miR-297b-5p
- mmu-miR-124-3p
- mmu-miR-877-5p
- mmu-miR-291a-3p
- mmu-miR-10b-5p
- mmu-miR-141-3p
- mmu-miR-194-5p
- mmu-miR-449b
- mmu-miR-302d-3p
- mmu-miR-363-5p
- mmu-miR-351-5p
- mmu-miR-883b-3p
- mmu-miR-541-5p
- mmu-miR-466p-5p
- mmu-miR-105
- mmu-miR-15a-5p
- mmu-miR-3110-5p
- mmu-miR-1896
- mmu-miR-3064-5p
- mmu-miR-17-5p
- mmu-miR-142a-5p
- mmu-miR-666-3p
- mmu-miR-19b-3p
- mmu-miR-466a-5p
- mmu-miR-10a-5p
